microRNA set: chr19 13836287 13875011
Species: Homo sapiens
Database: miEAA, miRBase Cluster precursor

microRNAs (5):
- hsa-mir-181c
- hsa-mir-181d
- hsa-mir-23a
- hsa-mir-24-2
- hsa-mir-27a
